Set: Bladder-fibroblast
Species: Homo sapiens
Database: Enrichr library Tabula Sapiens
Set type: marker genes of a cell type
Resource: https://tabula-sapiens-portal.ds.czbiohub.org/

Genes (100):
- APOD (apolipoprotein D)
- B2M (beta-2-microglobulin)
- C11orf96 (chromosome 11 open reading frame 96)
- C1R (complement C1r)
- CD63 (CD63 molecule)
- CEBPD (CCAAT enhancer binding protein delta)
- COL1A2 (collagen type I alpha 2 chain)
- CST3 (cystatin C)
- DCN (decorin)
- EEF1A1 (eukaryotic translation elongation factor 1 alpha 1)
- EIF1 (eukaryotic translation initiation factor 1)
- FAU (FAU ubiquitin like and ribosomal protein S30 fusion)
- FBLN1 (fibulin 1)
- FOS (Fos proto-oncogene, AP-1 transcription factor subunit)
- FOSB (FosB proto-oncogene, AP-1 transcription factor subunit)
- FTH1 (ferritin heavy chain 1)
- FTL (ferritin light chain)
- GSN (gelsolin)
- H3-3B (H3.3 histone B)
- IER3 (immediate early response 3)
- IGFBP6 (insulin like growth factor binding protein 6)
- JUN (Jun proto-oncogene, AP-1 transcription factor subunit)
- JUND (JunD proto-oncogene, AP-1 transcription factor subunit)
- LGALS1 (galectin 1)
- LUM (lumican)
- MGP (matrix Gla protein)
- MT-ATP6 (mitochondrially encoded ATP synthase 6)
- MT-CO1 (mitochondrially encoded cytochrome c oxidase I)
- MT-CO2 (mitochondrially encoded cytochrome c oxidase II)
- MT-CO3 (mitochondrially encoded cytochrome c oxidase III)
- MT-CYB (mitochondrially encoded cytochrome b)
- MT-ND1 (mitochondrially encoded NADH dehydrogenase 1)
- MT-ND2 (mitochondrially encoded NADH dehydrogenase 2)
- MT-ND3 (mitochondrially encoded NADH dehydrogenase 3)
- MT-ND4 (mitochondrially encoded NADH dehydrogenase 4)
- MT2A (metallothionein 2A)
- NACA (nascent polypeptide associated complex subunit alpha)
- NFKBIA (NFKB inhibitor alpha)
- PLA2G2A (phospholipase A2 group IIA)
- RACK1 (receptor for activated C kinase 1)
- RPL10A (ribosomal protein L10a)
- RPL11 (ribosomal protein L11)
- RPL12 (ribosomal protein L12)
- RPL13A (ribosomal protein L13a)
- RPL14 (ribosomal protein L14)
- RPL15 (ribosomal protein L15)
- RPL18 (ribosomal protein L18)
- RPL18A (ribosomal protein L18a)
- RPL19 (ribosomal protein L19)
- RPL21 (ribosomal protein L21)
- RPL28 (ribosomal protein L28)
- RPL29 (ribosomal protein L29)
- RPL3 (ribosomal protein L3)
- RPL30 (ribosomal protein L30)
- RPL32 (ribosomal protein L32)
- RPL34 (ribosomal protein L34)
- RPL35A (ribosomal protein L35a)
- RPL36 (ribosomal protein L36)
- RPL37 (ribosomal protein L37)
- RPL37A (ribosomal protein L37a)
- RPL41 (ribosomal protein L41)
- RPL5 (ribosomal protein L5)
- RPL7A (ribosomal protein L7a)
- RPL8 (ribosomal protein L8)
- RPL9 (ribosomal protein L9)
- RPLP1 (ribosomal protein lateral stalk subunit P1)
- RPLP2 (ribosomal protein lateral stalk subunit P2)
- RPS11 (ribosomal protein S11)
- RPS13 (ribosomal protein S13)
- RPS14 (ribosomal protein S14)
- RPS15 (ribosomal protein S15)
- RPS15A (ribosomal protein S15a)
- RPS16 (ribosomal protein S16)
- RPS18 (ribosomal protein S18)
- RPS19 (ribosomal protein S19)
- RPS2 (ribosomal protein S2)
- RPS23 (ribosomal protein S23)
- RPS24 (ribosomal protein S24)
- RPS27 (ribosomal protein S27)
- RPS27A (ribosomal protein S27a)
- RPS28 (ribosomal protein S28)
- RPS3 (ribosomal protein S3)
- RPS3A (ribosomal protein S3A)
- RPS4X (ribosomal protein S4 X-linked)
- RPS5 (ribosomal protein S5)
- RPS6 (ribosomal protein S6)
- RPS8 (ribosomal protein S8)
- RPS9 (ribosomal protein S9)
- S100A10 (S100 calcium binding protein A10)
- S100A4 (S100 calcium binding protein A4)
- S100A6 (S100 calcium binding protein A6)
- SFRP2 (secreted frizzled related protein 2)
- SOCS3 (suppressor of cytokine signaling 3)
- SOD2 (superoxide dismutase 2)
- TIMP1 (TIMP metallopeptidase inhibitor 1)
- TMSB10 (thymosin beta 10)
- TMSB4X (thymosin beta 4 X-linked)
- TPT1 (tumor protein, translationally-controlled 1)
- VIM (vimentin)
- ZFP36 (ZFP36 zinc finger CCCH-type)
